Organism: Homo sapiens
Source: ChEA3 tissue library, breast
Content: genes co-expressed with the factor in samples of this tissue

Co-expressed genes (299):
MDN1, ZNF623, REV3L, ACSF3, SPDYE16, ZNF250, ZFP41, MDM4, POLR2J3, NR2C2, ENOSF1, SZT2, AGO2, SMG1P3, MAVS, NBPF19, SMG1, SETDB1, RBM12B, WASH5P, PCNT, SPDYE1, RANBP17, ZBTB37, POLE,
MROH1, THADA, ZNF696, ASH1L, CICP14, NBPF10, NSD1, ZNF785, MGA, BIRC6, RP3-449O17.1, ZNF252P, CHD6, AL589743.1, ELK4, HELLS, TIGD1, KMT2A, SYNE2, TRRAP, RP11-252A24.2, RNF213, NPIPB4, RIF1, GK5,
PHC3, ZNF292, RP4-620E11.4, SH3BP2, ZNF783, DIP2A, MLYCD, CHD7, DSTYK, LRIG2, KMT2D, USP8, FBXO22, IQANK1, KLHL36, PDPK2P, RPL32P3, ATXN3, XRCC2, PHLPP2, MCM9, SHPRH, EP400P1, TRIM56, KRR1P1,
ZNF789, DUXAP9, ACOT11, SMG1P4, ZNF276, PLEKHM1P1, NOTCH2NLA, ZNF786, ANKRD30BL, RP11-473O4.1, TOR1AIP2, C21orf58, ZNF621, N4BP2L2, KLHDC4, CSPG4P12, FLRT1, DIP2C-AS1, ZFP30, FOXK1, ZNF714, AC024560.3, CEP192, HERC1, ZXDC,
ZNF562, POLR1HASP, MMS22L, NOPCHAP1, STAG3, STAG3L3, VHL, ALMS1, GAN, CASP8AP2, TTF2, VPS13B, EEF1D, RP11-206L10.2, SPTBN2, CFLAR, DNASE1, RGPD5, TAS2R13, SCAI, ZNF736, FUT9, ZNF646, ZBED6, CEP295,
TSNARE1, GOLGA3, RP11-1023L17.1, ANKLE2, POLQ, PRR14L, MYO9A, GABPB2, TMEM14EP, INTS6, FANCD2, GTF2I, POU5F1P4, RP11-453N18.1, ZNF778, ADAM32, CCDC14, DMXL2, UNKL, INTU, PDPR, EPPK1, CUL9, AC009237.8, ZFYVE26,
NOM1, SLC35E3, MAPKAPK5, TRPM7, PRDM15, SYTL2, MTO1, ZNF891, SHANK2, BRWD1, LLNLF-173C4.1, ZNF7, AC093826.1, RP11-504P24.3, ERVW-1, PPARGC1B, NAA40, ZNF780B, PHIP, NINL, WDR27, ZNF236, SRMP2, DGKH, DDX11,
CLDN20, CCDC83, RBM15, SLC2A3P4, VPS13A, BRCA2, PUS7L, RNF216, MSH5, ACP6, DCAF4, SPDYE15, RP11-274B21.12, EXOSC6, ZNF142, RP11-253M7.3, ZC3H4, SF3B3, PIEZO1, SNTB2, C15orf40, FANCC, MED13, SFT2D2, KYNU,
DDX19A, BPTF, LIMD1, AGO3, PMM2, TPM3P9, PFN1P2, RP5-1049G16.4, PDXK, AC090945.1, LLNLF-176F2.1, BCAS3, SCRIB, REL, UBN2, HECTD4, OTUD7B, TAS2R64P, TCF20, HACE1, ZNF519, AP000347.2, OBSCN, RP11-22B23.1, ILF2P1,
CEP350, PLLP, NDUFA3P2, COL4A3, SH3GL1P1, ZNF26, AP5B1, MEGF11, PDXDC2P, ANKRD36BP2, ATAD2B, NBPF9, RECQL4, TFAP4, RPAP2, IRGQ, RP11-274B21.1, CCDC162P, ANKRD61, COG8, C1QBPP2, CEP78, FANCA, AC092881.1, TSEN2,
ZNF124, ABCA13, CCDC125, RP11-124L9.2, ZNF687, LRRC58, LRRK1, CPSF1, EHMT1, TAS2R30, TIGD5, GAPVD1, UBR5, TMEM67, SLC71A3P, ARID1B, RP11-235E17.2, WDR59, RP11-28B23.1, SMG1P1, SMG5, PARD6B, SCAF11, XPNPEP3, DIDO1,
SDHAP1, GTF2IRD2, PATJ, BRIP1, CDKL5, NRDE2, KMT2B, HSPE1P11, PARP6, CHD2, GLI4, CCSER1, TCF25, GGA1, ATXN7, MTRFR, AP004289.1, APPBP2, HNRNPA1P49, FBXL18, HLA-DQA1, ZFP90, XIAP, ZNF37BP

Transcription factor: JRK (Jrk helix-turn-helix protein)
